Organism: Homo sapiens
Source: Harmonizome dataset InterPro Predicted Protein Domain Annotations
Set type: protein domain
Association: protein-protein domain associations by sequence similarity to domain signatures
Measurement: association by computational motif search

Genes (13):
HBD, NGB, HBZ, MB, CYGB, HBA1, HBQ1, HBG2, ADGB, HBM, HBE1, HBG1, HBB

Set: Globin, structural domain
Link: https://www.ebi.ac.uk/interpro/entry/IPR012292
